# Cancer stem cell, Breast, Breast Cancer

Organism: Mus musculus
Source: CellMarker 2.0
Tissue: Breast
Condition: Breast Cancer

Marker genes (2):
- Cd44 (CD44 antigen): experiment (PMID 21115634, 21199873, 31417182)
- Ly6a (lymphocyte antigen 6 family member A): reported as Sca-1; experiment (PMID 28039264)

Papers: A novel Gemini vitamin D analog represses the expression of a stem cell marker CD44 in breast cancer. Molecular pharmacology 2010 (PMID 21115634) | Simvastatin prevents skeletal metastasis of breast cancer by an antagonistic interplay between p53 and CD44. The Journal of biological chemistry 2011 (PMID 21199873) | Immunization against HIF-1alpha Inhibits the Growth of Basal Mammary Tumors and Targets Mammary Stem Cells In Vivo. Clinical cancer research : an official journal of the American Association for 2017 (PMID 28039264) | Inducible formation of leader cells driven by CD44 switching gives rise to collective invasion and metastases in luminal breast carcinomas. Oncogene 2019 (PMID 31417182)
